Organism: Rattus norvegicus
Source: Gene Ontology annotations
Aspect: biological process
Evidence codes: IEA electronic annotation; IMP mutant phenotype; ISO sequence orthology

Genes annotated directly (3):
- Abcb1a (ATP binding cassette subfamily B member 1A): involved in, IMP PMID:28880272
- Cdh5 (cadherin 5): involved in, IEA; ISO
- Flna (filamin A): involved in, IMP PMID:22872576

Genes annotated directly: involved in, ISO (5):
Actg1 Actg1l1 Actn4 F11r Tjp1

GO term: protein localization to bicellular tight junction
A process in which a protein is transported to, or maintained in, a location within a bicellular tight junction.
Identifier: GO:1902396
Synonyms: protein localisation in tight junction; protein localisation to tight junction; protein localization in tight junction
Parent terms: is a protein localization to cell-cell junction
